# ZBED3 (zinc finger BED-type containing 3)

Organism: Homo sapiens
Source: ChEA3 tissue library, retina
Content: genes co-expressed with the factor in samples of this tissue

Co-expressed genes (300):
DVL3, DUSP4, IL17RD, MYRF, SLC45A2, DAAM2, TMEM98, MITF, PLD5, MFRP, LHFPL6, PPFIBP2, VGLL4, NANOS1, TMEM255A, ABHD4, TYR, GSX2, TTLL4, LPCAT3, PRDM16, SPG21, CSF1R, TNFRSF14, SCARB1,
ACTMAP, TPRN, PTK2B, ABCA2, RPRM, AKT2, ST3GAL4, GPR143, DENND1C, SOSTDC1, CDK18, EPB41L4B, TMEM164, CD276, IL17RE, SERPINF2, KCNQ4, KLHDC8B, GULP1, MAN2A1, HACD1, TPD52L1, TSKU, SOX10, SLC5A6,
BMF, CBX3P7, TMEM139, CYP27A1, NHERF1, PRMT6, TSPAN6, ASB12, SYT17, UNC13D, SLC19A1, SPNS2, ZNF511-PRAP1, CLCN2, TEX2, STIM1, LRRN2, TMEM151A, FLRT3, PLTP, PMEL, H6PD, BTC, TMEM86A, TSPAN10,
TMEM179B, BMP7, SLC29A4, SEMA4A, DIPK1A, PRSS33, CLDN19, CYB5R2, DSC1, PBX3, KLK11, SLC2A1, CDKN1C, SLC13A3, SLC4A2, TMEM51, PGR, NCCRP1, TMEM125, CRISPLD1, ITPKB, SERPINE3, LIPE, CPZ, ABR,
CRB3, RENBP, ACY1, TMEM64, PSKH1, CA9, ARSD, ERMN, SFRP5, OCA2, ABCB9, CERS1, SSR2, LIPG, FAM174B, TBC1D13, LRRC20, SPNS3, PDPN, SERPINF1, ACOX2, TUBB4A, SLC2A12, PTH, RAB38,
RFTN1, CDH3, RTKN, HAND2, PAK6, SLC30A10, LEPROTL1, IFTAP, ERF, SDC2, BAIAP2, SLC7A8, TPP1, FAM13A, TCEA1P3, RP11-326A19.5, TMEM109, PAK4, PRKX, COL8A2, ADSS1, STK24, SLC26A7, PYGM, GSTK1,
ENTPD8, LRCOL1, CDH19, FAM178B, CDO1, SLC24A5, BAIAP2L2, ATP5PBP5, CCDC159, DHCR7, FOLR1, PRKCQ, SUFU, CSTB, CDHR5, MOCS1, NPC2, TYRP1, RPL37P15, PLCD1, GSTA1, SIRT2, MGST2, LGALS3BP, RAB27A,
AC093787.1, SHISA5, PIP5K1C, ATP13A1, LCN12, PLXNB3, IDH2, ENPP2, LINC03040, NTNG1, SYTL3, GCA, ASPG, GPR78, ARNT2, LDHAL6EP, SLC4A4, AC005682.6, TMEM205, STX8P1, ALDH3B1, TMEM88, AGPAT1, RBM47, HSD17B2,
PI4K2A, PLXND1, TMEM35B, GDF1, ARHGEF3, RNF103, DHRSX, CABCOCO1, ARMC8P1, NMRK2, ASAP3, G6PC3, KLHDC10, PHETA2, TRPC4, NOG, SLC16A14, CARNS1, FCGRT, SLC25A30, C8orf88, HLA-U, TM7SF2, ABHD14B, NUDT7,
NAGLU, GYG2, EPHX3, COMMD6, HACL2, ZDHHC9, TDRP, PRXL2A, CYP2W1, NFIX, BET1L, TSPAN13, TRIM47, IGFALS, AC007325.2, TBC1D14, SMO, PLEKHG6, OR51E2, SLC35D3, LARGE2, SLC16A8, RP11-3K24.1, BACE2, BEST1,
ZMYND15, BCO1, STMP1, CPVL, CLTRN, SPNS1, PRR5, TMEM235, TOM1, ADAMTSL4, SEC14L1, UPK3A, OXA1L, PLXNB1, ITGB4, CA4, HORMAD2, REEP5, DHRS3, ARAF, PPP1R13B, TMEM191B, STIM2, CD79B, PITPNA,
KATNA1, RMI1, FADS2, AC090505.5, GAS2L1P1, TSPAN15, S1PR5, FEZ2, LRRC1, GRAMD2B, SNRPGP3, EEIG1, SMIM1, C14orf180, NPFFR1, SOX9, PIK3R2, VPS18, TGDS, HIGD2A, APLP1, SLC46A1, ADTRP, ABCD1, OSTC
